GO term: proteasome assembly
Species: Rattus norvegicus
Database: Gene Ontology annotations
Description: The aggregation, arrangement and bonding together of a mature, active proteasome complex.
Identifier: GO:0043248
Synonyms: proteasome complex assembly; proteasome maturation
Parent terms: is a protein-containing complex assembly
Child terms with annotated genes: proteasome regulatory particle assembly (3); proteasome core complex assembly (1)
Aspect: biological process
Evidence codes: IEA electronic annotation; ISO sequence orthology; ISS sequence or structural similarity

Genes annotated directly (4):
- Adrm1 (ADRM1 26S proteasome ubiquitin receptor): involved in, ISS; ISO
- Pomp (proteasome maturation protein): involved in, IEA; ISO
- Psmd11 (proteasome 26S subunit, non-ATPase 11): involved in, ISS; ISO
- Otud6b (OTU deubiquitinase 6B): involved in, IEA; ISO

Genes annotated directly: involved in, IEA (7):
Psmg4l1 Ecpas Psmg4 Psmg1 Psmg3 Psmd5 Sem1

Further genes annotated to more specific terms (2):
- Psmd10 (proteasome 26S subunit, non-ATPase 10)
- Psmd9 (proteasome 26S subunit, non-ATPase 9)
